PMC6196465 F5
Homo sapiens, Enrichr library PFOCR Pathways 2023

Study: PMC6196465
Set type: genes read from a pathway figure of a published paper
Resource: https://pfocr.wikipathways.org/

Genes (18):
PLIN5 CD36 ACSS3 FABP3 PLIN2 ACSL3 FADS1 GPAM DGAT1 ACSS2 XDH LPIN2 BTN2A1 FASN SCD LPIN3 FADS2 ACACA
